Factor: LMNB1 (lamin B1) (part 5 of 5)
Species: Homo sapiens
Database: GTRD 20.06
Method: at least one ChIP-seq meta-cluster of the factor in the promoter, -1000 to +100 bp from the transcription start site

Bound genes, continued:
LOC100421141 IGHV1-69-2 COPS8P3 ENSG00000264186 CYP26B1 ARCN1 HIST1H3C ENSG00000229550 CASP14 RNU6-1290P BTK SEC61A1 AL513477.2 ATOSA ENSG00000251032 LINC01874 COQ3 IMPA1 AC099542.1 ENSG00000235147 MIR1285-1 ADGRD2 UBE2L5 RNA5SP263 MROH8
UNC93A AC244517.11 KCNA1 DAPK1-IT1 PRPF40A LCE1B CAGE1 PCDH17 PDCD11 BTBD3-AS1 EXOSC9 QSER1 RPL23AP7 ENSG00000253362 ENSG00000223621 TMEM62 NRBP1 EIF2AK2 VARS2 SF3B1 SLC36A3 MAMLD1 ABR ENSG00000257345 OR10V1
CCR5 ENSG00000258788 METTL17 MANBA ENSG00000196390 AP002840.1 GTF2H1 LRBA NDUFB2-AS1 ARL1 OR13J1 DPY19L4 RNU6-1183P EI24 TMEM81 SMIM26 ENSG00000258542 LOC284788 ENSG00000200475 OPA1 AC034223.2 AC135050.1 HIPK1 MNT AC016687.2
PPP1R17 GJC3 SLC15A4 MFSD6 RNU6-549P BLTP1 MIR186 TICAM2 ENSG00000232908 AC063947.1 H2BC4 ENSG00000213683 ENSG00000253980 GNPTAB GHRHR WDR11 ENSG00000283316 ENSG00000230067 TGFB2 LOC100128293 UBE2V1P6 HADHAP1 NT5DC1P2 ENSG00000228611 AC074286.1
RPL26L1-AS1 ENSG00000228067 AL356387.1 DDERMMAL AC003009.1 SLC43A1 RORA-AS1 CYP4A22 ENSG00000279478 SSH2 IL9RP5 TTI2 SNTN ENSG00000224322 IL3RA AL096799.1 NUP54 ENSG00000248286 LINC01873 MRPS24 ENSG00000234265 DBX1 ENSG00000238022 AL357558.1 FAM120B
MIR6124 DEFB128 ENSG00000220908 CENPP CDKL1 GPD2 MIR4319 ENSG00000270084 PRR16 MYH13 AC022164.1 AC022523.1 ILF2 AL356740.2 SLC2A14 HPS1 PSMD6 PTPDC1 PKD2 AIFM1 SLF1 RMP24 MALAT1 SMIM15P2 ENSG00000274295
AC007848.2 MIR4425 SGMS2 ALG8 ENSG00000219190 LGR4 ENSG00000243251 TSGA13 WWP2 CPLX2 ROBO2 DICER1 THAP5 SRRM4-AS1 ENSG00000229668 B3GAT1 NANOGNBP2 ACOT2 HIF1AN ACADM GNG4 VIL1 ENSG00000250640 FRA10AC1 MAP3K20-AS1
MIR1244-2 NDUFS3 PLAT RN7SL350P ZNF624 AC114781.2 ENSG00000228076 ENSG00000251553 AC090241.3 ELL2P3 H3-3A NVL RPAP3 LOXL2 CDYL2 ULK2 WWP1 NTF4 ADHFE1 MIR8075 ENSG00000254106 GNPDA1 SEPTIN7P2 AL109838.1 FZD6
ENSG00000255909 OAZ2 ENSG00000259781 NARS2 MIA2 PTER BPTFP1 DENND4A RNU6-845P LINGO1-AS1 OR1S2 LOC124904732 RNU6-836P CHKA PPP3CC KCNMA1 BRWD1P3 RAB6C-AS1 AC006960.3 FOLR1 ENSG00000249599 ENSG00000244381 DSG3 RBM34 SNORA41B
GGH ORMDL3 ERBB2 ENSG00000224134 EIF4G3 LOC124901856 ENSG00000240131 PTPRD-AS1 UCMA ENSG00000244513 ENSG00000259259 SRP72 CIR1P1 CCDC85A SCARNA20 HERC6 HSDL2 LINC02752 TBL1X SYCP2 EED RNU6-315P OLFM3 ENSG00000270664 VPS72
AC009034.1 LOC124900265 FANCD2OS PSME2P1 CEP290 ACO2P1 WDR25 AL031123.2 MRPS14 ENSG00000257531 ENSG00000250253 AC011396.3 UBA3 ENSG00000248587 AC067930.1 DNPH1 ENSG00000243995 SPTBN1 ANKRD46 ENSG00000229016 VTRNA3-1P MIR133B ENSG00000254497 KRT18P39 AL357552.2
ENSG00000235181 MIRLET7D ADRM1 CEP192P1 LINC02744 GPHB5 PAQR3 RNASE12 MYADML2 LOC100421093 NUTF2P4 MICAL2 LVRN MTND2P29 ENSG00000253456 AC087190.3 SSBP3P5 ACSBG2 OPRD1 ZNF35 SMAD6 PANK3 EIF4G1 WDR64 ENSG00000244247
ENSG00000227968 ENSG00000253383 TRBJ2-4 CASP2 LINC01347 CDH8 LOC124901506 AC148477.2 PNLIPRP1 SETX ENSG00000222210 PCK1 CPS1 ENSG00000270778 RPS15AP17 MAP2K6 FAM30A AC091769.2 CRACD KLRG1 ENSG00000237423 TCF7L1-IT1 SNORA22 COL6A3 OR8B10P
MX1 AIM2 ENSG00000241879 SLC38A4 ENSG00000269837 USP3 MTF2 AC103996.2 RYR3 ENSG00000231976 ENSG00000255122 PDCD2 CEP76 THOC2 BACE2 TRPC5OS DNAJC25-GNG10 MIR934 MIR581 ENSG00000235339 RN7SKP242 H3C9P TSR2 DLG2 RNU6ATAC29P
CPB1 RNU6-249P RN7SL228P COMMD2 AMD1 NAPG GLYR1 ENSG00000258071 ARPC3 MEP1B ENSG00000236107 SPART ENSG00000251118 AL445933.2 MIR4799 WTAP NEMF LOC124904695 SLK MTND3P25 RNU6-618P AL161909.2 KLF7 SNX2 AC245164.1
OSBPL1A ENSG00000227508 KCNK9 SLC5A2 ADAM10 ENSG00000280124 SLC4A5 CTXN3 ELF3 AC074237.1 RNU6-1163P ENSG00000255361 LPCAT3 IGLV3-19 ENSG00000235020 GSKIP CCDC146 RNU6-475P CAP1 ENSG00000232467 ENSG00000259477 GNAO1 CDON ACYP1 TREML4
GLYAT SLC41A3 CLMN ENSG00000253915 SNORD63 NUB1 PARP12 RNU6-100P SULT1C4 ANKRD28 FAM180A ENSG00000267771 CLU LINC01978 AC110058.1 GIMAP6 ENSG00000227834 AC069542.2 ENSG00000225094 ENSG00000273398 SPMIP8 EIF4A1P12 SRPK1 ENSG00000262561 GLP2R
AUH SMG1 SNORA28 AC109462.3 ENSG00000227028 CSNK1A1 LINC01837 XIST LINC00424 PPWD1 SPATA8 SLC37A3 PLD5 CCND3P1 STOML2 AL354872.2 CCDC102B MORN5 XPO1 TRIM56 RUFY2 CRB1 LOC107985433 ENSG00000226056 RNA5SP87
SLC25A48 RN7SL361P C3orf36 IGHVII-22-1 LOC105374235 CCT8 PSMA3-AS1 LOC124900495 AC020900.1 AL583804.1 ANKRD35 AP005329.3 ZCCHC8 STXBP2 HDLBP ENSG00000246283 MMP20 ENSG00000256211 ENSG00000250325 ITGB3BP AC006141.1 RNU6-433P ENSG00000283202 IFT122 CD1C
CDH13 FAP RNA5SP123 ACTR3-AS1 FCER2 GCK KDM5B MIR1260B MIR2276 ENSG00000236764 AKT1S1 ENSG00000233020 IPO7 RPS23 TRPC4 CYB5R2 ENSG00000253100 ENSG00000273129 MRO RPL31P28 KRT8P47 TTLL4 LRP1 DARS2 TNS3
GIT2 IL33 LOC105379829 MTFP1 LINC02339 ENSG00000231504 ENSG00000221753 ANTXR2 SNX5P1 ENSG00000279302 VPS37A FAXDC2 CDK5RAP2 SNORA29 COX6A1P7 WFDC10B ENSG00000219993 ENSG00000229281 ICMT-DT LOC100420127 CHM AC007637.1 LINC01498 RN7SL487P ENSG00000199420
PCMTD1 SPRR3 STAU2 PHOX2B-AS1 CSRP3 ENSG00000280283 EPB41L2 RNU6-790P RPL7P44 ENSG00000224061 RNU6-998P GMDS RNU6-761P ENSG00000280189 ENSG00000172186 CCZ1B MTFR1L RNU6-1149P G2E3 MIR2114 SYT10 RNU6-313P SRP68 ZNF879 TADA3
IFT172 STX18 NOLC1 MAEA AC004837.3 RN7SL809P ENSG00000279104 SNRPCP14 NCK2 ENSG00000258887 ENSG00000280130 SANBR EXOSC7 ENSG00000282501 CDC16 RNU1-96P NEK9 MIR218-2 ZNF175 MT-TE OAS2 AP002815.1 AL021408.1 USP1 LOC124900315
EPCIP CYSLTR2 UBE2S ENSG00000250762 AC012557.2 JPT2 ZNF345 GSTO2 CCDC30 SLC9B2 VN1R66P ASNSP1 OR5J7P IL9 MIR548A3 FLG-AS1 PRAMEF12 NOL8 LINC01448 ENSG00000211491 ENPP6 AGAP11 GNG5B LINC03227 ANKH
MYH1 RPS6KA1 MTCO2P5 CACNB2 NDUFB1 ENSG00000226971 RNU4-42P COG1 MIR1245B OPN5 ENSG00000233820 LOC107986777 LINC02641 ENSG00000251203 ENSG00000224411 RIC1 GEN1 ADGRB1 VDAC1P9 TMBIM6 EEF1AKMT3 LTA4H AC063979.2 AP000915.1 LSP1
ENSG00000261303 MCRS1 RNU6-1060P GTF2H3 MRPL30 DLEC1P1 AC011507.1 RNA5SP180 ENSG00000213091 MBIP TES LOC124902324 SPP1 CYP4A43P KIAA0319L ENSG00000268892 ADCY3 ZRANB2 PCYT1A Vault ENSG00000257818 AC008115.1 TTC12 CCDC14 ENSG00000254817
EXOC8 ENSG00000272021 ENSG00000224671 TUBB2A SSBP3 KIAA0513 AC078777.1 MED17 ENSG00000253991 SIGLEC8 BRD2 MRPL46 HNRNPK ZIC4 RNU6-1218P ACTR10 ENSG00000251003 CBFB ENSG00000249986 MIR605 SPATA4 CYP4Z1 ENSG00000180389 RPL7P56 AC090409.1
LOC100420532 ST6GAL1 ENSG00000183055 HOXA9 IMPACT LOC101927687 IPO4 TTLL9 SUGT1 IGSF22 MIR3689F ENSG00000242634 SEC13 ENSG00000249006 HEATR3 MIR8076 AL157884.2 ZNF233 LOC101929413 ENSG00000213148 LOC107986163 MUC16 RNU6-1086P ENSG00000234136 LOC124902665
MSMO1 SLC4A4 ENSG00000283369 C6orf118 TMEM11-DT ENSG00000249212 ENSG00000226301 ENSG00000250860 LOC196469 MIR4320 SEC63P2 LOC102724877 RNA5SP18 KRT8P6 SNORA74C-1 H4C5 CTDSPL2 CYP4A44P ENSG00000270957 ENSG00000248114 SBDS PLS1 SNORD115-35 ENSG00000249565 RPL32P3
LINC00652 GSTA4 AC243773.2 FDPS DHX40 ENSG00000217585 SDAD1P1 RNU6-29P ENSG00000261084 MAP1A FGA KARS1 ENSG00000223669 SEC63 ENSG00000242387 HEATR5A AC122710.1 ENSG00000274823 C12orf42-AS1 MUC19 MAPK8IP1 ENSG00000176183 AC011379.1 DLD SNORA22C
ENSG00000222397 DLEU2 GDI2 LINC01266 CRYZL1 NAP1L1P1 L1TD1 ENSG00000254271 AL390195.1 ZNF136 PXMP2 NR4A1 MAPK7 PDE4B-AS1 HNRNPU ENSG00000234515 TRAJ61 SNHG11 RN7SL339P RPL7P47 ENSG00000248696 ENSG00000270748 LYRM4 CORIN SEMA6B
OGA CP CNNM3 PIWIL1 ENSG00000227288 AC104118.1 ENSG00000213177 FRMD4B AC005014.2 OR2A14 FAM228B PCGF1 RIPOR2 LOC100128939 CCT6B RNU6-435P IL31RA DTNBP1 AC026401.1 ST18 SDR42E1 U6 CST9L AQR HTR3B
GLDC ZBTB7C LOC100419293 MISO1 LOC124905269 SNORC RPL3P2 SMC5 ENSG00000213484 LOC101929269 CYGB ENSG00000248336 AC025162.2 AL121782.1 FAM13B PDE3A ZNF207 ENSG00000223866 ADAD1 CLN8 ENSG00000225900 ENSG00000255723 RBM10 NMD3 PHF21A
MTMR7 ENSG00000215567 CNDP2 RNU6ATAC21P KCNK18 ENSG00000237642 AGK AUNIP AC017083.2 PKM ENSG00000261575 AC114760.2 AL050343.2 RN7SL754P MRPL53 SLMAP LOC124903372 ENSG00000249746 RPL21P4 RN7SL395P CBX5 LOC100420576 RNU6-606P OR7E23P FRG1-DT
LHB LOC100419806 TMEM161B-DT MOB1AP1 IGLJ5 AC019080.5 AC022596.2 NEIL1 ENSG00000248215 OR5AZ1P CCDC15 ENSG00000235298 AVIL LINC01697 ETFBKMT RIC8B POR ENSG00000243027 PDCD10 RABEP1 UBIAD1 LIMS1 OR51J1 AC023794.5 CD3D
EP300 FOXR2 MGRN1 PIGC ADPRM ENSG00000237077 PRXL2AP1 ENSG00000280274 S100Z TRAV7 ABCD3 WDFY1 NLRP13 LOC101929308 SEC31B SNX31 LOC100286946 KCNIP4 ENSG00000253120 COPZ1 RRP12 ENSG00000251066 RN7SL691P ZNF461 ENSG00000189002
MST1L ARMH1 DOP1A RHBDD3 APLP2 ENSG00000217527 MON2-AS1 POGZ PTTG2 DEPDC4 NT5C2 ENSG00000250913 AC092436.3 RPS29P23 NDUFB2P1 SDHAP4 GK MACROD2 STK17A MIR557 DEUP1 AC114321.1 MRGPRX12P PWAR5 SH3D19
PARD6G H3P31 ENSG00000266973 ENSG00000237264 TENM2 PGAP3 UTP4 ENSG00000279039 NEBL MIR5683 ENSG00000234534 TOM1L2 LOC100128906 OR2B6 RABGEF1P2 ENSG00000240995 ENSG00000257941 LOC100129422 LINC02603 LOC124900472 ENSG00000257275 CELF2-AS2 MRE11 SP110 GGCTP1
SEMA4B ENSG00000229932 RNF44 PPFIA1 LIAS ENSG00000251038 SNED1 TNFRSF25 AC116158.1 ENSG00000230603 TTC8 TRBJ2-1 L3MBTL4 ST8SIA2 SERPINA5 BMPR1AP1 XXYLT1-AS1 ENSG00000257094 DLGAP5 KLRC1 ENSG00000258960 ENSG00000243828 NEB DDX19A ENSG00000232889
FLJ46284 RNU6-174P JAK1 CNOT6 FKBP3 ENSG00000254427 PARK7P1 FGFR1 CHCHD2P5 OR10AK1P ENSG00000270610 OR7E110P ENSG00000276304 TTC7B ENSG00000272367 PRORSD1P AC012358.3 STYXL2 IGSF6 AC100778.3 MYLKP1 ENSG00000224916 RNU6-1316P ENSG00000244124 CTRL
LOXHD1 QTMAN MAST3 CACNG5 DCTN1 CYP4F35P FBXO7 SFXN5 CRHR1 RBBP8 PKIB FTCDNL1 TNS2 ENSG00000261831 CIBAR1 ENSG00000279655 CCDC137P1 MIR8089 AC008966.2 AC090515.5 ENSG00000267228 RPSAP33 CHN1 AC079178.1 STK40
MIR1471 ENSG00000270411 RPL23AP49 CYP4A27P ZFYVE26 ZNF619 CBX6 ENSG00000244653 RFPL2 GRID2 SEPTIN9 AC011498.3 AGTR1 MLH3 ADH5P3 THAP12 CNOT10 ZP2 RNU6-485P NAP1L4 SH2D5 SND1 TEAD2 H2AP POLDIP3
FETUB ENSG00000255465 LINC00327 GFRA3 FAM193A AL352977.1 ATAT1 PKIG ADAM3B ENSG00000279906 ENSG00000196605 ZNF594 SCGN LINC02271 RNU7-93P ENSG00000254696 ST3GAL5 NR3C1 GRAMD2B LINC02054 CCL8 RNU6-760P DNAJC19P4 DMXL1 SMARCD1
TPD52L3 RPS26P45 MRPL24 PPP1R1A RPL12P26 OSBPL9P1 GACAT3 AL133163.3 CACNA2D4 HOXB-AS3 RPTN TXNDC9 ENSG00000258592 CRTAC1 ENSG00000239556 PLA2G4C TFB1M ENSG00000199523 CSNK2B ENSG00000224410 LINC02241 AC098850.2 Z98749.1 ENSG00000243930 RNA5SP135
PRSS2 RPRD1A TESPA1 NAA15 ENSG00000225965 LOC729654 PLCB2 RAD21L1 RAF1 CLN3 LINC02108 AKAP8P1 LOC102724446 ENSG00000226604 FANCM ENSG00000267333 CDK6 OLR1 TMEM259 AL162258.2 NFIA PLAG1P1 PTHLH KATNBL1 RLIMP3
FASTKD3 AC004381.1 PTPN9 RNU6-415P ENSG00000278905 RNVU1-6 FAABTP AC118555.1 NIFKP1 AC079385.3 B4GALT4 LINC01922 LOC100288637 ENSG00000233885 SMAD7 USP44 LOC100422225 AL591742.2 MAGEC3 GABRR1 RNU1-93P EGLN3 ENSG00000252473 NPHP1 OPRK1
FAM120A ENSG00000239783 ENSG00000260664 RPL36AP51 NAAA ENPEP ALPK2 AC104187.1 PLIN2 ZNF722 LINC01721 RPL22 ABCC12 LOC124902940 ENSG00000235166 RN7SL366P AL583805.2 PTOV1 UMOD PDSS1 ENSG00000186047 PAAF1 EIF5 MIR4754 UBXN4
ACOT9 EGFLAM-AS4 PLEKHA2 ADGRB3 LOC124904666 RNU7-27P HJV SYNRG ENSG00000227747 CMTR2 LOC124900269 MIOXP1 CACNA1B-AS2 YIPF6 CFHR5 RB1CC1 BTBD7P2 AC015726.1 RN7SKP115 PMS2P1 ADH4 TRBJ1-6 LOC124900423 LINC02518 LINC02674
GCNT2 OR4K1 RPL21P135 AC137590.2 TM4SF1-AS1 ENSG00000280850 MS4A3 ENSG00000278891 SLC25A16 ENSG00000225549 OR6C70 FBXO10 RN7SL193P FLRT2 ENSG00000279909 ADAM1B DZIP1L RPL7AP37 ENSG00000227934 H4C7 NUDT22 SMAP2 RAB3C SLC26A3 MTND4P22
NEK5 ACKR2 COX18 TNFRSF9 NOL10 ENSG00000226986 SCARNA23 ENSG00000234115 PCDHGB1 CACUL1 NCAM1 RNU5E-9P CCT4P2 EEF1GP7 OR8B6P CYP51A1 C7 ENSG00000279880 ENSG00000200895 C8orf58 ENSG00000275033 DHX37 ENSG00000224260 ERH SLFN12
ADCY10 IARS1 RN7SKP72 MAGI1 TAF12 TOP3B TACR1-AS1 MYOCOS STAC CDK8 RNU2-6P AL390961.2 CETN3-AS1 AC100775.1 TMEM59 ADGRA3 IGHV4-55 TYW1 CAPN13 RNA5SP258 ENSG00000236030 ADAM6 ENSG00000258657 PSMB3 ATP1A1
ENSG00000237001 LINC01090 GPD1L ENSG00000279426 HSD17B10 RNU6-26P ENSG00000235297 MFGE8 RNA5SP323 H1-2 AZIN1 TUT4 HTN1 ENSG00000279766 ENSG00000220804 PTP4A2 AGBL5 ZNF714 ENSG00000254638 LOC100288233 AC092140.2 ENSG00000259093 GCNT1 LINC02791 ENSG00000233410
NADSYN1 FKBP9 AL136090.1 ENSG00000277171 LINC02743 LOC100507250 UBR1 NPTX2 LSG1 BCL7B ZSCAN18 ST8SIA1 OR2T11 RPL9P30 AL049780.2 SCARNA18B LZTS2 POGLUT1 GDPGP1 RPL14P1 MIR4495 JAM3 TNKS AP000477.1 NUTF2P6
PCP2 POPDC2 HSPA4L PCDHA14 AC007684.2 HEPH ENSG00000267203 AC090696.1 NSMCE2 FHIP1B SENP3 RSRC1 RGS13 NUP93 EIF4E AC005224.2 DSCAM ENSG00000268581 ENSG00000258244 RNU7-41P LINC02958 RNU1-1 MCU PJA1 WDR20
GP2 AKR1C1 RAD51C IFIT3 ENSG00000258225 SLC1A6 ENSG00000229435 HNRNPCL1 MYL1 CNBP ENSG00000267239 ENSG00000255073 UTP14C LINC01779 RPS27AP1 PRSS48 SLC22A7 AC136777.1 RPL34P27 RDXP1 FKBP15 ENSG00000106540 AC015849.4 SDHB STARD13
RAD54B C5orf24 LOC100507384 H2AZ1 PAX3 ENSG00000278487 IMP3P1 CHMP6 RNF103-CHMP3 AC046195.2 KIF4B GLB1L2 RN7SL496P AC107909.1 LINC02546 FREM1 RNF144A IL9R UGT2B4 ENSG00000226592 ENSG00000270371 RUNDC3B LARS2 AC013724.1 SEC22B
DUXA AC134978.1 CBLIF ALKBH3 VWA3B ESYT2 ENSG00000232542 EDRF1 EDARADD RNA5SP476 AC005632.3 TSLIG3B LOC105376713 AL133243.1 METTL5 HAUS1 ENSG00000219926 THADA ENSG00000254070 ERICH3 TRBV7-1 TACC1 ENSG00000256810 RAB3IP-DT SNCAIP
LINC00345 FBXW10B DNHD1 PPIL3 RNU6-629P USP43 ENSG00000227245 DUTP4 COPA CYB561D1 IGLL1 IGFL2 ZDHHC17 RPL7L1 AP006623.1 TM4SF18 ENSG00000281159 ZBTB24-DT SERPINA12 GMPR2 CCDC39-AS1 ENSG00000279963 SERTAD2 RN7SL788P ENSG00000277524
BZW1-AS1 IFT74 RGMB RPL26L1 AC134312.3 ATP1A2 RNU6-944P CPA5 TAF7 MRPL13 ENSG00000261800 ARHGEF2 AC012417.1 AL590302.1 CCDC17 USP17L24 OR11G1P LINC01739 KCNA5 SIPA1L1 SLX9 EPS8 ENSG00000283123 KCND3-IT1 ENSG00000253348
OR2U2P CAD CTNNB1 ATG7 SSB ENSG00000250076 GMPS TEX13B ADGRF5 ENSG00000252139 SMIM35 COA8 WWC2-AS1 PPM1A NEK11 RNU6-751P ENSG00000270623 CNPY2 CAPRIN2 DNAJB6 RNU2-34P LINC01649 KIR3DL3 FGF13 MKI67
RN7SKP277 ENSG00000251608 ACSM2B AC079584.1 CTSS SBK3 RBCK1 LOC101928372 ANO2 IMMP2L RMP24P1 RNU4-67P SLIT2 ENSG00000277577 ENSG00000229759 ACOT8 ENSG00000206144 ENSG00000231684 WDR11-DT ARPP19 OTUD7A ARHGEF11 KIF6 Y_RNA MIR8058
RPL21P97 COQ7 SNORD29 ENSG00000264341 ENSG00000256817 ERC2 ABCA11P TADA1 SUB1 AC008264.2 ENSG00000261461 USP17L18 ENSG00000236712 HEXA-AS1 HDDC2 ENY2 HCFC2 LINC03023 RNF32 FAF1 MMP8 RBM5 ENSG00000240471 RPS15P7 PEX11B
TCEAL4P1 MX2 BMS1P10 CATSPERB HMGB1P11 DMAC1 HMGN1P31 ENSG00000228976 MIR6752 RAP1A OR13C1P AP4B1 ENSG00000255892 LOC105377480 ENSG00000231280 LOC100133225 PCNA SLC2A3 ENSG00000256176 AL357033.3 SIRPD AL355922.4 RPL32P18 PNISR FNDC7
RNU7-4P ENSG00000243347 RNU6-101P PTPRD-DT GARIN1B CCL15 PDE4A ENSG00000267147 AL356289.1 PXN-AS1 LINC02215 NUP88 RPL32P1 RNU6-1241P SCARNA17 SARM1 SLC6A17-AS1 AC129915.3 PAFAH1B2P2 ENSG00000166984 AC113386.1 ENSG00000253257 PLPP5 AC111170.2 ENSG00000271494
LCE2D ENSG00000251253 RNU7-21P USP34-DT ZNF225-AS1 LARP4 EFNA1 HUWE1 AL117339.4 ENSG00000200379 RPL6P28 RGS2 INTS1 RGSL1 RNU6-499P MDFIC2 ENSG00000226502 HMGB3P4 LRRFIP2 ENSG00000276892 AC008705.2 RN7SL860P ENSG00000228962 POMZP3 RPL15P18
SLC6A1 ENSG00000145391 NLRP11 SLC13A1 CMIP ENSG00000241991 AL023806.1 LOC107984970 MRM3 AC007342.5 ENSG00000243287 A2M ENSG00000258107 ENSG00000258017 EDN3 MTMR14 ENSG00000269786 ZNF56P MGAT4C CAMSAP2 ERCC5 MIR4659A TPM4 LRRC51 DEFB109F
AC090983.1 AL133320.2 RNU6-1170P SNORD107 AC025284.1 LOC105373175 SELENOP SERTAD3 Z97652.1 ENSG00000226048 RHPN2 NBEAL1 MYO3B HIKESHIP2 SMARCA2 CSNK1G1 MTCH2 RPL5P1 LDOC1 ANKRD34C-AS1 MAPK8IP3 AC063948.1 HSPA14 TMEM232 ZDHHC11
PIGH ENSG00000230161 ENSG00000215369 ENSG00000279632 RPL32P24 AL589765.1 ENSG00000256582 ENSG00000204637 LTBP3 COX17 FAM218A MBD2 RPL31P31 C2 ENSG00000243531 ABI3BP LRP2 TMEM212 ITGB5 ENSG00000230154 AC007216.3 AL138900.2 STAT3 RN7SL840P PPP1R12B
HOXC13 ART1 RNVU1-15 BTN2A3P ENSG00000263326 MED13 NLRX1 LOC100128601 ENSG00000188831 SLC2A4 ENSG00000259786 ZNF232 ENSG00000263870 RBM15-AS1 AL132656.3 CCDC7 SALL2 CNGA3 RNU6-547P ZFYVE28 ENSG00000281655 SNAP25-AS1 TOP6BL GTPBP6 AC026336.3
ALG11 AL451070.1 AC107294.1 METTL15 CHRNA5 ENSG00000270632 DNAI2 AQP8 ENSG00000275414 ENSG00000228098 GRHL1 ENSG00000270826 PWWP2A ENSG00000237833 ZNF415P1 DYRK1A SOX6 ENSG00000273025 ENSG00000224078 CD300LB AC008572.1 RNU6-1247P MXI1 GANC NDST3
TNIP1 ENSG00000280231 QPRT ENSG00000253549 AGL RPL26P33 TRBJ2-6 STAP1 LSM5 SLC26A6 DDX19B RNF220 RDH10 MIR3924 C9orf85 ENSG00000223586 ADIPOQ-AS1 LIG3 ENSG00000182722 ZNF318 DGKI ENSG00000232460 FCGR2A MYO6 GSK3B
PNMA8B ENSG00000248568 RNA5SP292 PSMD12P1 ENSG00000231933 DYM LOC105374780 UCKL1 AC002563.1 MIR1302-7 ENSG00000230756 LINC01746 LRRC28 ENSG00000260837 AKAP13 ENSG00000219368 ENSG00000215440 SNORA1B ENSG00000228275 SDR42E1P5 OR6D1P LINC01716 ENSG00000280288 ENSG00000228918 ENSG00000271365
ENSG00000249081 ENSG00000259832 TCEAL4 AC015727.1 ENSG00000250114 OGG1 BAP1 MEGF6 BTNL9 ARL14EPP1 ENSG00000228034 PIK3CB RPS3AP47 JAML PCDHA9 AK4P5 KCNA2 LYN ENSG00000224007 ENSG00000241098 VTN CTSV SPINK9 KRTAP20-4 GABBR1
ENSG00000219095 KRCC1 DNAJC11 RNU6-1204P ALS2 CD46 MPRIP FGD3 ENSG00000260765 DTX1 LOC124900527 TRAV13-2 ENSG00000237821 SGK3 SOCS4 MT-TW AL161896.1 LNX1 SNORD115-46 HBEGF RN7SKP38 RPL31P56 AC139720.2 NOSTRIN CLEC4F
ARHGEF4 PAK2 AKT3 IGHMBP2 ACSL6 OR7E106P ENSG00000249486 ENSG00000267179 NUP85 LINC01641 NTMT1 CIRBP CARNS1 DUSP6 ENSG00000255583 TAS2R8 SERINC3 ENSG00000231082 ACAD11 DBNL ADRA1D GPBP1L1 ENSG00000235594 SF3B6 LZTFL1
NPVF REST ZFPM2 FYB1 ENSG00000158169 MTCYBP13 ENSG00000271018 SORT1 LINC02688 B3GNTL1P2 ENSG00000256704 LINC-ROR LINS1 LZIC RNU6-979P ZHX1-C8orf76 GRPEL2 ASAH1 EEF1B2 SERPINB5 PSMD1 AC004930.1 H4C4 LOC105375875 MIR1911
REG1A IGHV7-34-1 EEF1D ZNF875 ENSG00000257254 RNA5SP145 IGHV3-65 POU6F2 CAMK2N1 ENSG00000282988 GLB1L3 AL390774.2 RAD9A RMDN1 ZFAND2B ENSG00000273291 KRTAP19-2 H2BP9 CROT NCEH1 TP53RK AL136501.1 RNU4-35P WDR89 ZNF623
MRPL1 AC092325.1 KCNIP1-OT1 FOXM1 AP000873.4 ENSG00000215448 EVX2 NAV3 AC093909.2 LOC105376654 AC009403.2 CORIN-AS1 ENSG00000230183 ZNF232-AS1 ASTN1 ENSG00000253875 MTAP STK33 CYREN RBM28 CAPZB RNA5SP353 YME1L1P2 ZNF736 ENSG00000260870
ENSG00000269741 FBXL7 LOC124906347 ENSG00000133808 ENSG00000254063 ZNF431 NUP107 RNU6-693P ENSG00000235463 RPL21P69 RRP1B UBE3A MTCO1P53 AC012181.1 SPTLC1P3 TAFA5-AS1 SLC22A5 LINC02130 PRR11 TRGVB ELOA3D RNF14P3 HLA-DQA2 ENSG00000215296 PARLP1
AC012404.2 CCNB1IP1 ENSG00000276156 RPS27P16 NLRP3 PRKDC CMPK2 RNU6-1340P AOPEP ENSG00000217776 OR51G2 MRC1 ENSG00000250100 CUEDC1 ENSG00000229831 ZNF573 RP1L1 CEBPZ LINC02499 ZDHHC13 MIR595 MIR4455 RNF10 MID1IP1 LCE3D
ZMYM4 ENSG00000232728 NDFIP1 ZSCAN21 ENSG00000252337 ENSG00000242151 ENSG00000233531 H2AC10P SNORA3A CDK18 AC008121.3 ERCC4 ENSG00000239345 FPGT-TNNI3K ENSG00000256799 ENSG00000279114 SLC35A1 RN7SL523P ENSG00000254893 PALS2 VSIG1 ENSG00000278678 HEMK2 MYRFL GORASP2
MIR6086 WSB1 MAST2 BRINP3 RNU1-104P ENSG00000251424 RNU6ATAC36P ENSG00000206090 ENSG00000238220 ENSG00000228283 NUDT16-DT AC007687.1 LINC00620 ENSG00000200243 FAM133B ENSG00000234336 LOC102723896 HSPG2 SLEAR RPH3AL Z99774.1 TRIM27 ENSG00000259905 OPN1SW BASP1
ENSG00000242337 PSME2P5 MIR5011 AL353633.1 DMKN ASPSCR1 TARBP1 ERCC3 AL035691.1 EIF2S1 SLC18A2-AS1 ZSCAN29 LINC02393 OR5AC1 TFAP2C GAS2L3 MIR1256 ITGA9 SLC12A9 SMCHD1 MT-TI AL110503.1 HUNK PEX39 CEP19
SPAG17 SLC25A48-AS1 ENSG00000223948 GNA14 VPS13D BTNL8 CEP170 MIR329-2 TUBAP1 LRP11 ENSG00000242272 H4C6 AC004908.2 GK5 KRT18P31 GPN3 ZNF662 PCDH9-AS2 ENSG00000233044 TMOD3 AC004943.1 C18orf32 ENSG00000256292 TRAPPC13 SFXN1
RNU6-1112P RPS26P31 EML4 LINC01198 GCC2 GRIP1 ENSG00000280281 AC104823.1 MIR1910 AL136460.1 AC007552.2 STC2 ENSG00000250667 KIF16B GJA5 PTTG3P MIR4327 HECTD3 ENSG00000258965 AC004944.1 CLSPN-AS1 DUX4L18 MYOF ENSG00000266820 GPR87
RNA5SP260 LOC100422639 HNRNPA3P3 FRMD3-AS1 ENSG00000253213 VN1R83P AL606490.3 AP5M1 ENSG00000184523 ARID1B ZNF841 RPL31P61 ENSG00000254150 RN7SL509P RN7SL104P ENSG00000271318 ZNF557 GALNTL5 DEFA9P SH3BGR NIPA1 ARMC3 ST13 ENSG00000240868 RPL23AP51
GABRA1 NMRAL1 IGLJ4 SLC4A2 MALRD1-AS1 ENSG00000259367 ENSG00000254749 GPR158 TMEM123-DT SPIRE1 ETV5 HPS4 TRBV17 ENSG00000227004 MPHOSPH9 LOC100418723 KIR3DL2 AC104791.1 SSBL3P ENSG00000215317 OR51B2 MT-TY BEST1 TIMM9 ENSG00000218048
DNAJC12 HNMT ENSG00000179141 IGHM HSD3BP2 STEAP1B-AS1 DPRXP2 H2BC15 RETREG3 SLC20A1 TPD52 MT-TQ FAM111A LOC442225 LOC105375888 PEX1 ENSG00000125899 ENSG00000279091 ENSG00000226999 RAD50 GRIPAP1 SFTA3 PRR30 RNU6-702P STXBP3
ENSG00000275348 CBL AC068672.3 CDKL5 PLPPR1 AC087565.2 PARVA LOC100421094 IGLV5-45 NME7 ENSG00000241777 OAS1 DGKB KCNJ5-AS1 ENSG00000279352 DNAH9 ENSG00000278830 AC022884.1 MTOR AC108051.1 AC108673.3 AC022893.2 TMEM25 PIH1D1 STPG4
RN7SL402P ENSG00000233594 AC009951.5 MIR6780A ENSG00000239641 ENSG00000253415 GUF1 FPR1 AC024614.4 ENSG00000234961 RN7SKP109 ENSG00000223864 OR7E122P OCIAD1 GFY MTCL2 AC126118.1 NDUFA2 ENSG00000271180 ENSG00000215165 RPS8P5 MIR4286 ENSG00000264193 CTNND1 ZNF385B
TIAM1 ENSG00000279469 VN1R28P RPL21P10 DEPDC1B EIF2B2 SLC7A13 LOC100418885 ENSG00000264350 AC108488.1 MRS2P1 PTH1R AC074254.1 ENSG00000225739 SNRPG KIF20B AC004920.1 GIMAP1 AC090099.1 MYOM1 LINC02406 HDAC6 KIAA0753 BTBD3 RPLP0P10
VN1R35P ENSG00000250409 APAF1 AC011978.2 KCNH5 NF1 AC026780.1 SLC25A53 AC084116.1 ENSG00000228111 VEPH1 STX2 ENSG00000255368 DGCR5 CTAGE13P ENSG00000229249 RBBP5 GRID1 AC082650.1 ENSG00000228191 NDUFS6P1 ENSG00000183674 PRUNE2 ENSG00000244753 CLIP4
AC139493.2 IGHV3-13 ENSG00000250910 TRBV6-1 FAM168A PHB1 AL161638.2 RNA5SP304 AL158206.1 RN7SKP56 XTBD1P3 RPS15AP40 ENSG00000242735 OR13C8 KDM4A MBD3L1 TMED2 PSMA6P3 ENSG00000270449 RPS7P6 FERMT1 ZNF432 MROH7-TTC4 RN7SL180P ENSG00000276048
ENSG00000224896 IFNG MIR4714 MIR3681 ENSG00000187536 RAB20 PPHLN1 ENSG00000249412 RAB11B-AS1 SUSD1 VPS13B-DT RNU4-75P CREB3L2-AS1 AARSD1 SDK2-AS1 FAM161B ENSG00000213301 ENSG00000233868 AC124069.1 ENSG00000219253 EXO1 MT-TP OLA1 ENSG00000268379 CD3E
MAN2C1 ENSG00000239293 COL22A1 LYRM7 AC027287.2 AP000402.1 ENSG00000234466 MIR7848 RNU7-55P ENSG00000278744 UPK3BP1 COL5A2 ENSG00000266288 ENSG00000254262 ATAD2B ENSG00000281269 RNVU1-23 AL359258.2 LOC124905166 ENSG00000243501 LINC02762 MUTYH REG3G AC127029.2 SDHAP1
SESN1 ZNF735 FYRD1 AC012103.1 CSRNP1 RIPOR1 MAFA-AS1 DAB2IP AC109495.1 MIR548AL TAL2 FASTKD1 BRIP1 ANO1 PLEKHG2 NXF4 SPTSSB RICTOR ENSG00000233216 LOC100420214 ENSG00000244490 REV1 ENSG00000228814 CNTNAP1 RN7SL791P
AC103796.1 C14orf93 ENSG00000264689 PRR23C FGD6 GUSBP5 FRMD3 SNRPCP10 AC015468.3 PPP5C RN7SL239P SLC14A1 LOC124900225 ENSG00000236972 ENSG00000248101 AL512413.1 IGLL5 AC063919.1 BRF1 MYO5B CDHR2 RNA5SP256 APBA2 UBE2D3 ZWILCH
OR1L3 RAB30 ETFRF1 BMP2KL STAT2 ENSG00000246263 PCHILR DCAF6 SYBU CIBAR1-DT ENSG00000231513 LMO3 AFAP1 CCDC59 EPM2A-DT CEP95 IPO11 DRC4 ARID4A ENSG00000197744 ENSG00000232535 RNU6-349P RPL15P17 GBP4 RN7SKP73
SMIM18 FTO CCK ENSG00000280166 OSBPL10 LOC100128833 DSCC1 FAM9B AC009686.2 RNA5SP293 TUBA1B INTS6L LINC02304 LINC02243 LINC02623 SNORD115-40 MTND6P22 CNIH4 ENSG00000225039 PRKAB1 ENSG00000279732 MIR548AK ELOVL1 SMARCD2 RPS29P4
AC123905.1 GRM7-AS3 AC010745.4 ENSG00000266270 TYROBP ENSG00000220505 ENSG00000267446 AL008718.3 AL391069.1 TJP2 ENSG00000250099 TRPC1 AL356311.1 H2BP3 ADORA2A FBH1 CATSPER3 COLCA1 GPX5 LOC124904441 STAC2 CDH10 RNU4-48P LINC00690 ZNF30
TBL1XR1
